Organism: Homo sapiens
Source: Harmonizome dataset Reactome Pathways 2024
Set type: pathway
Association: protein-pathway associations from curated pathways
Measurement: association by literature curation

Genes (41):
- NFIX (nuclear factor I X)
- GTF3C5 (general transcription factor IIIC subunit 5)
- BDP1 (BDP1 general transcription factor IIIB subunit)
- BRF2 (BRF2 general transcription factor IIIB subunit)
- NFIA (nuclear factor I A)
- SNAPC5 (small nuclear RNA activating complex polypeptide 5)
- SNAPC3 (small nuclear RNA activating complex polypeptide 3)
- GTF3A (general transcription factor IIIA)
- TBP (TATA-box binding protein)
- GTF3C2 (general transcription factor IIIC subunit 2)
- SNAPC4 (small nuclear RNA activating complex polypeptide 4)
- POLR2E (RNA polymerase II, I and III subunit E)
- POLR2K (RNA polymerase II, I and III subunit K)
- POLR1C (RNA polymerase I and III subunit C)
- POLR3D (RNA polymerase III subunit D)
- POLR2L (RNA polymerase II, I and III subunit L)
- GTF3C1 (general transcription factor IIIC subunit 1)
- POLR2H (RNA polymerase II, I and III subunit H)
- POLR1D (RNA polymerase I and III subunit D)
- POLR3GL (RNA polymerase III subunit GL)
- ZNF143 (zinc finger protein 143)
- GTF3C3 (general transcription factor IIIC subunit 3)
- GTF3C4 (general transcription factor IIIC subunit 4)
- CRCP (CGRP receptor component)
- NFIC (nuclear factor I C)
- SNAPC1 (small nuclear RNA activating complex polypeptide 1)
- POLR3K (RNA polymerase III subunit K)
- NFIB (nuclear factor I B)
- BRF1 (BRF1 general transcription factor IIIB subunit)
- SNAPC2 (small nuclear RNA activating complex polypeptide 2)
- POLR3E (RNA polymerase III subunit E)
- POLR2F (RNA polymerase II, I and III subunit F)
- SSB (small RNA binding exonuclease protection factor La)
- POLR3C (RNA polymerase III subunit C)
- POU2F1 (POU class 2 homeobox 1)
- POLR3F (RNA polymerase III subunit F)
- POLR3G (RNA polymerase III subunit G)
- POLR3A (RNA polymerase III subunit A)
- POLR3H (RNA polymerase III subunit H)
- POLR3B (RNA polymerase III subunit B)
- GTF3C6 (general transcription factor IIIC subunit 6)

Gene list: RNA Polymerase III Transcription
Link: https://reactome.org/PathwayBrowser/#/R-HSA-74158
